Organism: Mus musculus
Source: Gene Ontology annotations
Aspect: cellular component
Evidence codes: IBA biological aspect of ancestor

Genes annotated directly (2):
- Orc3 (origin recognition complex, subunit 3): part of, IBA
- Cdc45 (cell division cycle 45): part of, IBA

Further genes annotated to more specific terms (11):
- Gins1 (GINS complex subunit 1)
- Gins2 (GINS complex subunit 2)
- Gins3 (GINS complex subunit 3)
- Gins4 (GINS complex subunit 4)
- Mcm2 (minichromosome maintenance complex component 2)
- Mcm3 (minichromosome maintenance complex component 3)
- Mcm4 (minichromosome maintenance complex component 4)
- Mcm5 (minichromosome maintenance complex component 5)
- Mcm6 (minichromosome maintenance complex component 6)
- Mcm7 (minichromosome maintenance complex component 7)
- Slc5a8 (solute carrier family 5 (iodide transporter), member 8)

GO term: DNA replication preinitiation complex
A protein-DNA complex assembled at eukaryotic DNA replication origins immediately prior to the initiation of DNA replication. The preinitiation complex is formed by the assembly of additional proteins onto an existing prereplicative complex. In budding yeast, the additional proteins might include Cdc45p, Sld2p, Sld3p, Dpb11p, DNA polymerases, and others; in fission yeast the GINS complex is present.
Identifier: GO:0031261
Synonyms: pre-IC
Parent terms: is a protein-DNA complex; is a nuclear protein-containing complex; part of nucleoplasm
Child terms with annotated genes: GINS complex (5); CMG complex (11)
